Organism: Gallus gallus
Source: Gene Ontology annotations
Aspect: biological process
Evidence codes: IEA electronic annotation

Genes annotated directly (1):
- SIX5 (SIX homeobox 5): involved in, IEA

GO term: regulation of branch elongation involved in ureteric bud branching
Any process that modulates the frequency, rate or extent of branch elongation involved in ureteric bud branching, the growth of a branch of the ureteric bud along its axis.
Identifier: GO:0072095
Parent terms: is a regulation of developmental growth
Regulates: regulates branch elongation involved in ureteric bud branching
